Organism: Caenorhabditis elegans
Source: Alliance of Genome Resources disease annotations
Evidence codes: IEA electronic annotation

Associated genes (1):
- wdr-4 (tRNA (guanine-N(7)-)-methyltransferase non-catalytic subunit): implicated via orthology, IEA based on WDR4 (Hsa)

Disease: microcephaly, growth deficiency, seizures, and brain malformations
A syndrome that is characterized by intrauterine growth retardation, postnatal growth deficiency with severe microcephaly, and poor or absent psychomotor development, and that has material basis in homozygous mutation in the WDR4 gene on chromosome 21q22.
Identifier: DOID:0081051
Synonyms: MIGSB
Parent terms: is a microcephaly; is a epilepsy; is a syndrome; is a Growth Disorders; is a Nervous System Malformations
